Relations of Homo sapiens DDIT4L in curated interaction databases, through Pathway Commons

DDIT4L interacts with ABCB11 (IntAct/BioGRID) [PMID 32296183]; ACY3 (IntAct/BioGRID) [PMID 32296183]; AFMID (IntAct/BioGRID) [PMID 32296183]; AIDA (IntAct/BioGRID) [PMID 32296183]; AKT1 (IntAct/BioGRID) [PMID 32296183]; ARHGEF3 (IntAct) [PMID 32296183]; ARK2N (IntAct/BioGRID) [PMID 32296183]; ARPIN (IntAct/BioGRID) [PMID 32296183]; ASTN1 (IntAct) [PMID 32296183]; BAG4 (IntAct/BioGRID) [PMID 32296183]; BANF2 (IntAct/BioGRID) [PMID 32296183]; BCL2L14 (IntAct/BioGRID) [PMID 32296183]; BID (IntAct/BioGRID) [PMID 32296183]; C14orf119 (IntAct/BioGRID) [PMID 32296183]; C19orf25 (IntAct/BioGRID) [PMID 32296183]; C5orf22 (IntAct/BioGRID) [PMID 32296183]; CABP5 (IntAct/BioGRID) [PMID 32296183]; CALCOCO2 (IntAct/BioGRID) [PMID 25416956]; CALM1 (IntAct/BioGRID) [PMID 32296183]; CALM2 (IntAct/BioGRID) [PMID 32296183]; CALM3 (IntAct/BioGRID) [PMID 32296183]; CARD9 (IntAct) [PMID 32296183]; CATIP (IntAct/BioGRID) [PMID 32296183]; CCNH (IntAct) [PMID 32296183]; CCNK (IntAct/BioGRID) [PMID 32296183].
DDIT4L interacts with CDA (IntAct/BioGRID) [PMID 32296183]; CDC45 (IntAct) [PMID 32296183]; CDKN2D (IntAct/BioGRID) [PMID 32296183]; CDPF1 (IntAct/BioGRID) [PMID 32296183]; CENPP (IntAct) [PMID 32296183]; CEP19 (IntAct) [PMID 32296183]; CHMP1A (IntAct/BioGRID) [PMID 32296183]; CLIC3 (IntAct/BioGRID) [PMID 32296183]; CLK2 (IntAct/BioGRID) [PMID 32296183]; CLK3 (IntAct/BioGRID) [PMID 32296183]; CPNE7 (IntAct/BioGRID) [PMID 32296183]; CPSF1 (IntAct) [PMID 32296183]; CRLF3 (IntAct/BioGRID) [PMID 32296183]; CRYBB1 (IntAct/BioGRID) [PMID 32296183]; CSK (IntAct) [PMID 32296183]; CTAG1A (IntAct) [PMID 32296183]; CTAG1B (IntAct) [PMID 32296183]; CTNNA3 (IntAct) [PMID 32296183]; DBI (IntAct/BioGRID) [PMID 32296183]; DCTPP1 (IntAct) [PMID 32296183]; DEUP1 (IntAct) [PMID 32296183]; DNPH1 (IntAct/BioGRID) [PMID 32296183]; DOK4 (IntAct) [PMID 32296183]; DUSP23 (IntAct/BioGRID) [PMID 32296183]; DUSP29 (IntAct/BioGRID) [PMID 32296183].
DDIT4L interacts with EIF4A2 (IntAct) [PMID 32296183]; EIF4A3 (IntAct/BioGRID) [PMID 32296183]; EIF4EBP1 (IntAct/BioGRID) [PMID 32296183]; EIF4H (IntAct/BioGRID) [PMID 32296183]; EMILIN1 (IntAct) [PMID 32296183]; EML3 (IntAct) [PMID 32296183]; EMSY (IntAct) [PMID 32296183]; EPHB6 (IntAct/BioGRID) [PMID 32296183]; EXOSC1 (IntAct/BioGRID) [PMID 32296183]; EXOSC5 (IntAct/BioGRID) [PMID 32296183]; EXOSC8 (IntAct/BioGRID) [PMID 32296183]; FAAP20 (IntAct/BioGRID) [PMID 32296183]; FADD (IntAct/BioGRID) [PMID 32296183]; FAM200C (IntAct/BioGRID) [PMID 32296183]; FHIT (IntAct/BioGRID) [PMID 32296183]; FHL2 (IntAct/BioGRID) [PMID 32296183]; FKBP6 (IntAct/BioGRID) [PMID 32296183]; FLNA (IntAct/BioGRID) [PMID 32296183]; GADD45G (IntAct/BioGRID) [PMID 32296183]; GEMIN6 (IntAct/BioGRID) [PMID 32296183]; GET3 (IntAct) [PMID 32296183]; GPKOW (IntAct/BioGRID) [PMID 32296183]; GRB2 (IntAct/BioGRID) [PMID 32296183]; GTF2H5 (IntAct) [PMID 32296183]; GTPBP3 (IntAct) [PMID 32296183].
DDIT4L interacts with GUCA1A (IntAct/BioGRID) [PMID 32296183]; HDAC7 (IntAct/BioGRID) [PMID 32296183]; HMG20A (IntAct/BioGRID) [PMID 32296183]; HSPB7 (IntAct/BioGRID) [PMID 32296183]; IL36RN (IntAct/BioGRID) [PMID 32296183]; IMPDH1 (IntAct/BioGRID) [PMID 32296183]; KANK2 (IntAct/BioGRID) [PMID 32296183]; KCTD9 (IntAct/BioGRID) [PMID 32296183]; KDM8 (IntAct/BioGRID) [PMID 32296183]; KRT34 (IntAct/BioGRID) [PMID 32296183]; KRTAP5-6 (IntAct/BioGRID) [PMID 32296183]; LENG1 (IntAct/BioGRID) [PMID 32296183]; LGALS14 (IntAct/BioGRID) [PMID 32296183]; LGALS7 (IntAct) [PMID 32296183]; LGALS7B (IntAct) [PMID 32296183]; LGALSL (IntAct/BioGRID) [PMID 32296183]; LMO1 (IntAct/BioGRID) [PMID 32296183]; LRATD2 (IntAct/BioGRID) [PMID 32296183]; LRRC15 (IntAct/BioGRID) [PMID 28514442, 33961781]; LSM3 (IntAct/BioGRID) [PMID 32296183]; LSM5 (IntAct/BioGRID) [PMID 32296183]; LSM7 (IntAct/BioGRID) [PMID 25416956, 31515488, 32296183]; MAGEB2 (IntAct) [PMID 32296183]; MAP3K7CL (IntAct/BioGRID) [PMID 32296183]; MAPRE2 (IntAct/BioGRID) [PMID 32296183].
DDIT4L interacts with MAPRE3 (IntAct/BioGRID) [PMID 32296183]; MEMO1 (IntAct/BioGRID) [PMID 32296183]; MIEN1 (IntAct/BioGRID) [PMID 32296183]; MKRN3 (IntAct/BioGRID) [PMID 32296183]; MLX (IntAct/BioGRID) [PMID 32296183]; MORF4L1 (IntAct) [PMID 32296183]; MORF4L2 (IntAct/BioGRID) [PMID 25416956, 32296183]; MT1M (IntAct/BioGRID) [PMID 32296183]; MYDGF (IntAct) [PMID 32296183]; MYG1 (IntAct/BioGRID) [PMID 32296183]; MYL6 (IntAct) [PMID 32296183]; MYLIP (IntAct/BioGRID) [PMID 32296183]; NAA10 (IntAct/BioGRID) [PMID 32296183]; NAV1 (IntAct/BioGRID) [PMID 32296183]; NDEL1 (IntAct) [PMID 32296183]; NDRG4 (IntAct) [PMID 32296183]; NEK6 (IntAct/BioGRID) [PMID 32296183]; NEK7 (IntAct) [PMID 32296183]; NGB (IntAct/BioGRID) [PMID 32296183]; NHLRC4 (IntAct/BioGRID) [PMID 32296183]; NIBAN1 (IntAct) [PMID 32296183]; NME7 (IntAct/BioGRID) [PMID 32296183]; NQO2 (IntAct/BioGRID) [PMID 32296183]; NR2C2AP (IntAct/BioGRID) [PMID 32296183]; NUDT11 (IntAct) [PMID 32296183].
DDIT4L interacts with NUDT2 (IntAct/BioGRID) [PMID 32296183]; NUDT22 (IntAct/BioGRID) [PMID 32296183]; NUDT3 (IntAct) [PMID 32296183]; NXT2 (IntAct/BioGRID) [PMID 32296183]; P4HB (IntAct) [PMID 32814053]; PADI6 (IntAct) [PMID 32296183]; PARVG (IntAct/BioGRID) [PMID 32296183]; PBK (IntAct) [PMID 32296183]; PCBP3 (IntAct/BioGRID) [PMID 32296183]; PCNA (IntAct) [PMID 26030842]; PDE4C (IntAct/BioGRID) [PMID 32296183]; PFKFB1 (IntAct/BioGRID) [PMID 32296183]; PITX2 (IntAct) [PMID 32296183]; PLAA (IntAct) [PMID 32296183]; PLSCR4 (IntAct/BioGRID) [PMID 32296183]; PM20D2 (IntAct/BioGRID) [PMID 32296183]; PMVK (IntAct/BioGRID) [PMID 32296183]; POU1F1 (IntAct) [PMID 32296183]; PPCDC (IntAct/BioGRID) [PMID 32296183]; PPIL1 (IntAct/BioGRID) [PMID 32296183]; PPP1R27 (IntAct/BioGRID) [PMID 32296183]; PRKAB2 (IntAct/BioGRID) [PMID 19616115, 32296183]; PRPF18 (IntAct) [PMID 32296183]; PRPF40A (IntAct/BioGRID) [PMID 32296183]; PRPS1 (IntAct) [PMID 32296183].
DDIT4L interacts with PSMA1 (IntAct/BioGRID) [PMID 32296183]; PSMB1 (IntAct) [PMID 32296183]; PSMB9 (IntAct/BioGRID) [PMID 32296183]; PTS (IntAct/BioGRID) [PMID 32296183]; PUF60 (IntAct/BioGRID) [PMID 32296183]; RAB32 (IntAct/BioGRID) [PMID 32296183]; RFC5 (IntAct/BioGRID) [PMID 32296183]; RFPL3 (IntAct/BioGRID) [PMID 32296183]; RNF8 (IntAct) [PMID 32296183]; RPIA (IntAct/BioGRID) [PMID 32296183]; RPL22 (IntAct/BioGRID) [PMID 32296183]; RPRD1B (IntAct/BioGRID) [PMID 32296183]; SCOC (IntAct/BioGRID) [PMID 32296183]; SCRN1 (IntAct) [PMID 32296183]; SEC13 (IntAct) [PMID 32296183]; SEC22A (IntAct/BioGRID) [PMID 32296183]; SEPTIN1 (IntAct/BioGRID) [PMID 32296183]; SEPTIN3 (IntAct/BioGRID) [PMID 32296183]; SEPTIN5 (IntAct/BioGRID) [PMID 32296183]; SH2D1A (IntAct) [PMID 32296183]; SH2D1B (IntAct) [PMID 32296183]; SH3BGRL3 (IntAct/BioGRID) [PMID 32296183]; SNRPA (IntAct/BioGRID) [PMID 32296183]; SNRPG (IntAct/BioGRID/HPRD) [PMID 16189514, 25416956, 32296183, 32814053]; SORL1 (IntAct) [PMID 32296183].
DDIT4L interacts with SREK1IP1 (IntAct/BioGRID) [PMID 32296183]; STAC3 (IntAct) [PMID 32296183]; STK16 (IntAct/BioGRID) [PMID 32296183]; STK4 (IntAct/BioGRID) [PMID 32296183]; SULT2B1 (IntAct/BioGRID) [PMID 32296183]; SUOX (IntAct) [PMID 32296183]; TARS2 (IntAct) [PMID 32296183]; TBC1D22B (IntAct/BioGRID) [PMID 32296183]; TCF19 (IntAct) [PMID 32296183]; TCL1A (IntAct/BioGRID) [PMID 32296183]; TCP11L1 (IntAct/BioGRID) [PMID 32296183]; TEKT4 (IntAct/BioGRID) [PMID 32296183]; TEX14 (IntAct/BioGRID) [PMID 32296183]; TFPT (IntAct/BioGRID) [PMID 27107012]; TNS2 (IntAct/BioGRID) [PMID 25814554]; TOLLIP (IntAct/BioGRID) [PMID 32296183]; TRIM69 (IntAct) [PMID 32296183]; TRIM73 (BioGRID) [PMID 32296183]; TRIM74 (IntAct) [PMID 32296183]; TSEN15 (IntAct/BioGRID) [PMID 32296183]; TSSK3 (IntAct/BioGRID) [PMID 32296183]; TTC5 (IntAct/BioGRID) [PMID 32296183]; TXN (IntAct/BioGRID) [PMID 32296183]; TXNL4A (IntAct/BioGRID) [PMID 32296183]; TYW3 (IntAct/BioGRID) [PMID 32296183].
DDIT4L interacts with UBASH3A (IntAct/BioGRID) [PMID 32296183]; UBE2B (IntAct) [PMID 32296183]; UBTFL1 (IntAct/BioGRID) [PMID 32296183]; VBP1 (IntAct/BioGRID) [PMID 32296183]; VCX2 (BioGRID) [PMID 32296183]; VEZF1 (IntAct) [PMID 32296183]; VPS26C (IntAct) [PMID 35914814]; WHRN (IntAct) [PMID 32296183]; XPNPEP1 (IntAct) [PMID 32296183]; YES1 (IntAct/BioGRID) [PMID 32296183]; YOD1 (IntAct/BioGRID) [PMID 32296183]; YPEL5 (IntAct/BioGRID) [PMID 32296183]; ZIC1 (IntAct) [PMID 32296183]; ZNF410 (IntAct) [PMID 32296183]; ZNF593 (IntAct/BioGRID) [PMID 32296183]; ZNF76 (IntAct/BioGRID) [PMID 32296183]; ZNF765 (IntAct/BioGRID) [PMID 32296183]; ZSCAN23 (IntAct/BioGRID) [PMID 32296183].